GO term: regulation of DNA-templated transcription elongation
Species: Schizosaccharomyces pombe
Database: Gene Ontology annotations
Description: Any process that modulates the frequency, rate or extent of transcription elongation, the extension of an RNA molecule after transcription initiation and promoter clearance by the addition of ribonucleotides catalyzed by a DNA-dependent RNA polymerase.
Identifier: GO:0032784
Synonyms: regulation of DNA-dependent transcription, elongation; regulation of DNA-templated transcription, elongation; regulation of transcription elongation, DNA-dependent
Parent terms: is a regulation of DNA-templated transcription
Regulates: regulates DNA-templated transcription elongation
Child terms with annotated genes: negative regulation of DNA-templated transcription, elongation (1); positive regulation of DNA-templated transcription, elongation (15); regulation of transcription elongation by RNA polymerase II (14)
Aspect: biological process
Evidence codes: IEA electronic annotation

Genes annotated directly (1):
- spt5 (DSIF transcription elongation factor complex subunit Spt5): involved in, IEA

Further genes annotated to more specific terms (16):
bye1, caf1, ccr4, cdc73, cdk9, lsc1, lsg1, lsk1, mcs6, mot2, not1, not2, not3, pch1, rcd1, tfg1
